Organism: Rattus norvegicus
Source: Alliance of Genome Resources disease annotations
Evidence codes: IDA direct assay; IEA electronic annotation; IEP expression pattern

Associated genes (39):
- Ager (advanced glycosylation end product-specific receptor): implicated via orthology, IEA based on AGER (Hsa)
- Apoc3 (apolipoprotein C3): marker via orthology, IEA based on APOC3 (Hsa)
- C3 (complement C3): marker via orthology, IEA based on C3 (Hsa)
- Ccl12 (C-C motif chemokine ligand 12): implicated via orthology, IEA based on CCL2 (Hsa) | marker via orthology, IEA based on CCL2 (Hsa)
- Ccl2 (C-C motif chemokine ligand 2): marker via orthology, IEA based on CCL2 (Hsa) | implicated via orthology, IEA based on CCL2 (Hsa)
- Cd40lg (CD40 ligand): implicated via orthology, IEA based on CD40LG (Hsa)
- Cfb (complement factor B): marker via orthology, IEA based on CFB (Hsa)
- Cfh (complement factor H): implicated via orthology, IEA based on CFH (Hsa)
- Col1a1 (collagen type I alpha 1 chain): marker via orthology, IEA based on COL1A1 (Hsa)
- Crp (C-reactive protein): implicated via orthology, IEA based on CRP (Hsa)
- Csf1 (colony stimulating factor 1): marker via orthology, IEA based on CSF1 (Hsa)
- Ctla4 (cytotoxic T-lymphocyte-associated protein 4): implicated via orthology, IEA based on CTLA4 (Hsa)
- Egf (epidermal growth factor): marker via orthology, IEA based on EGF (Hsa)
- Fcgr2a (Fc gamma receptor 2A): implicated via orthology, IEA based on FCGR2A (Hsa)
- Fcgr2al1 (Fc gamma receptor 2A like 1): implicated via orthology, IEA based on FCGR2A (Hsa)
- Fcgr3a (Fc gamma receptor 3A): implicated via orthology, IEA based on FCGR3A (Hsa)
- Ifng (interferon gamma): marker via orthology, IEA based on IFNG (Hsa)
- Il1rn (interleukin 1 receptor antagonist): marker via orthology, IEA based on IL1RN (Hsa)
- Itgam (integrin subunit alpha M): implicated via orthology, IEA based on ITGAM (Hsa)
- Klkb1 (kallikrein B1): implicated via orthology, IEA based on KLKB1 (Hsa)
- Mbl2 (mannose binding lectin 2): implicated via orthology, IEA based on MBL2 (Hsa)
- Mir125a (microRNA 125a): marker, IEP PMID:30972208
- Mpo (myeloperoxidase): implicated via orthology, IEA based on MPO (Hsa)
- Nr3c1 (nuclear receptor subfamily 3, group C, member 1): marker via orthology, IEA based on NR3C1 (Hsa)
- Otub1 (OTU deubiquitinase, ubiquitin aldehyde binding 1): marker via orthology, IEA based on OTUB1 (Hsa)
- Otub1l1 (OTU deubiquitinase, ubiquitin aldehyde binding 1 like 1): marker via orthology, IEA based on OTUB1 (Hsa)
- Pdcd1 (programmed cell death 1): implicated via orthology, IEA based on PDCD1 (Hsa)
- RT1-Ba (RT1 class II, locus Ba): implicated via orthology, IEA based on HLA-DQA1 (Hsa)
- RT1-Db1 (RT1 class II, locus Db1): implicated via orthology, IEA based on HLA-DRB1 (Hsa)
- RT1-Db2 (RT1 class II, locus Db2): implicated via orthology, IEA based on HLA-DRB1 (Hsa)
- Snrpe (small nuclear ribonucleoprotein polypeptide E): implicated via orthology, IEA based on SNRPE (Hsa) | implicated, IDA PMID:15494537
- Snrpel1 (small nuclear ribonucleoprotein polypeptide E like 1): implicated via orthology, IEA based on SNRPE (Hsa)
- Snrpepl2 (small nuclear ribonucleoprotein polypeptide E like 2): implicated via orthology, IEA based on SNRPE (Hsa)
- Tlr9 (toll-like receptor 9): implicated via orthology, IEA based on TLR9 (Hsa)
- Tnf (tumor necrosis factor): marker via orthology, IEA based on TNF (Hsa)
- Tnfrsf11b (TNF receptor superfamily member 11B): marker via orthology, IEA based on TNFRSF11B (Hsa)
- Tnfrsf1a (TNF receptor superfamily member 1A): marker via orthology, IEA based on TNFRSF1A (Hsa)
- Tnfrsf1b (TNF receptor superfamily member 1B): implicated via orthology, IEA based on TNFRSF1B (Hsa)
- Vcam1 (vascular cell adhesion molecule 1): marker via orthology, IEA based on VCAM1 (Hsa)

Disease: lupus nephritis
A glomerulonephritis that is characterized by inflammation of the kidneys resulting from systemic lupus erythematosus.
Identifier: DOID:0080162
Synonyms: Lupus Glomerulonephritides; Lupus Glomerulonephritis; Lupus Nephritides; SLE nephritis; Systemic Lupus Erythematosus with Nephritis
Parent terms: is a nephritis; is a glomerulonephritis; is a systemic lupus erythematosus
